Organism: Drosophila melanogaster
Source: TFLink, small- and large-scale evidence

Targets (859):
14-3-3epsilon, 14-3-3zeta, 18w, 18w-RA, Abl, ACSL1, Act5C, Adar, AGO1, AhcyL2, Ak3, Akap200, Ald1, Aldh, Aldh-RA, Aldh7A1, Alg1, Alg14, Alh, Alh-RI, Alhambra, Alp12, alpha-Est9, alphaTub84B, Antp,
AnxB10, AnxB11, aop, apt, apt-RB, Asator, Atet, Atf3, Atg3, Atpalpha, ATPsynbeta, AttD, aub, Axs, Axs-RB, Baldspot, baz, bbg, bbg-RC, Bcat, bcd, BcDNA.GH05095, BcDNA.GH06717, BcDNA.GH08789, Bet1,
bic, bip1, blow, blow-RA, blow-RB, Br140, Brca2, brk, Btnd, bves, Bx, c11.1, c12.1, c12.2, C15, cact, Cad87A, Calr, Cam, CaMKII, cana, capu, Cbp20, cbt, Ccdc56,
Cdc37, Cdk12, ced-6, CG10249-RJ, CG10348, CG10431, CG10431-RA, CG10433, CG10462, CG10602, CG10747, CG10949, CG11071-RA, CG11076, CG11180, CG11180-RA, CG11352-RD, CG11444, CG11523, CG11655, CG11658, CG1172, CG11737, CG11980, CG12054,
CG12290, CG12299, CG12316, CG12398, CG12398-RA, CG12547, CG12643, CG12698, CG12730, CG12746, CG12772-RA, CG12868, CG13004, CG13004-RA, CG13117, CG13252, CG13631, CG13671, CG13707, CG13886, CG13896, CG13994, CG14053, CG14053-RA, CG14085,
CG14207, CG14207-RA, CG14235-RA, CG14322, CG14481, CG14629, CG14647, CG14671, CG14755-RA, CG14764, CG14764-RA, CG14764-RB, CG14767, CG14767-RB, CG14795, CG14796-RA, CG14903, CG14995, CG14995-RC, CG14995-RD, CG15118, CG15208, CG15211, CG15356, CG15356-RA,
CG15362, CG15390, CG15528, CG15784, CG1582, CG15909, CG1628, CG16718-RB, CG16721, CG1677, CG16936-RA, CG17207, CG17224, CG17264, CG17327, CG17337-RA, CG17544, CG17570, CG17574, CG17597, CG1764, CG17681, CG17681-RA, CG17689-RA, CG17746,
CG17834, CG17838-RE, CG17838-RF, CG17928, CG1809, CG18135, CG18135-RA, CG18135-RC, CG18135-RD, CG18249, CG18249-RA, CG18528, CG18659, CG18659-RA, CG18747, CG18747-RB, CG18766, CG1951, CG2006, CG2059, CG2321, CG2698, CG2701, CG2906, CG2921,
CG2930, CG30020, CG3036, CG30377, CG30377-RA, CG3085, CG3091, CG31100, CG31140, CG31140-RC, CG31211, CG31287, CG31287-RA, CG31407, CG31522, CG31522-RD, CG31710, CG32017, CG32194, CG32369, CG32436, CG32448, CG32473, CG32473-RA, CG32473-RB,
CG32473-RC, CG32512, CG32521-RA, CG32772, CG32782-RC, CG32955, CG33062, CG33155, CG33465, CG33465-RB, CG33635, CG33635-RA, CG33679, CG33679-RA, CG33691-RB, CG33932, CG33977-RA, CG34005, CG34005-RA, CG34005-RB, CG34021, CG34021-RA, CG3407, CG3420, CG34288,
CG34346-RD, CG34359-RC, CG34376, CG3609, CG3626, CG3735, CG3764, CG3847, CG3961, CG41623-RA, CG42238, CG42238-RA, CG42245-RA, CG42258, CG42307, CG42331, CG42353, CG42354, CG42389-RG, CG42507, CG42550-RA, CG42558, CG42663, CG42663-RB, CG42694,
CG43293, CG43736, CG44194, CG4424, CG4496, CG4612, CG46306, CG4678, CG4854, CG5004, CG5114, CG5273, CG5439, CG5510, CG5541, CG5707, CG5757, CG5767, CG5888, CG5938, CG6094, CG6126, CG6195, CG6424, CG6465,
CG6707, CG6891, CG6908, CG6983, CG7156, CG7227, CG7458, CG7460, CG7518, CG7530, CG7565, CG7866, CG7987, CG8034, CG8036, CG8173, CG8298, CG8419, CG8531, CG8777, CG9030, CG9216, CG9240, CG9328, CG9331,
CG9346, CG9360, CG9547, CG9902, CG9921, Chd3, Chd64, CheB93b, CheB93b-RA, CHES-1-like, CHES-1-like-RA, CHES-1-like-RB, chico, chif, chinmo, chn, Chsy, ci, ck, cmet, Cndp2, cnk, Cnot4, Coa8, Cog7,
conv, Coq7, COX5A, COX6B, COX7AL2, COX7C, Cph, crc, CrebA, CrebB, crol, crp, CSN6, Csp, ctp, CtsB, cwo, CycE, Cyfip, cyp33, Cyp6a2, Cyp6a8, Cyp6v1, Cyt-b5-r, Cyt-c-p,
D19B, daw, dbr, Dcr-2, Dcr-2-RA, Desat1, Dhit, Diap1, dikar, Dis3, Dis3-RA, disco, Dll, Dnaaf5, dnc, Dpm3, dpp, dpr14, Dr, Drice, Dsp1, dsx, Dyrk2, Dyro, Dys,
E5, eag, Echs1, Edc3, eEF5, Efr, egg, eIF2alpha, eIF2Bepsilon, eIF4E6, eIF6, en, ENGase, eRF3, Etf-QO, Exn, ey, eyg, eyg-RA, fabp, fal, Fancm, feo, Fer1HCH, Fer1HCH-RB,
Fer2LCH, Fib, Fkbp39, Fkbp59, Fmo-2, for, foxo, fray, fru, fs(1)h, fs(1)Yb, ftz-f1, fu, fz2, galectin, galectin-RA, gammaTub23C, gas, GatB, gce, gce-RA, gem, GlcT, glo, GLS,
goe, gol, Got1, grau, grim, Grip128, GrlHz, gro, GstD1, GstD9, GstD9-RA, GstE12, GstT1, Gug, ham, hang, HemK2, HERC2, Hers, Hexo2, His3, His3.3A, His3.3B, His4:CG31611, HLH4C,
HmgD, HmgZ, Hnf4, Hr3, Hsp27, Hsp67Bc, Hsp70Ba, Hsp70Bb, Hsp70Bc, hth, htk, Hydr1, Idgf2, Idgf3, Idh3a, Ilk, ImpL2, inc, Incenp, Indy, InR, inv, IP3K2, Ir-RC, Ir48c,
Irk1, isoQC, Itgbn, jagn, Jasper, jigr1, JIL-1, jim, jing, jog-RB, Kank, Kap3, kcc, kdn, Keap1, Kif3C, Kmn2, kug, L, l(2)k01209, l(3)82Fd-RB, l(3)82Fd-RG, l(3)82Fd-RJ, l(3)82Fd-RM, l(3)82Fd-RN,
l(3)82Fd-RQ, l(3)neo38, L2HGDH, lab, Lac, LanA, LanB2, lap, lawc, lbe, lectin-28C, lectin-33A, Lim1, lin, lola, lolal, Lsm10, Lsm10-RA, Lsm11, mamo, mamo-RC, Marc, mav, Mct1, MCTS1,
mei-38, Men, MEP-1, Mes2, MESK2, MESR3, Mettl3, mfas, mfas-RG, mfas-RJ, mfas-RK, mfas-RO, MFS14, mino, Mio-RE, Mitofilin, Mnr, Mnt, Moe, Mondo, mor, MRG15, mri, mRpL13, mRpL30,
mRpL35, mRpL53, mrt, mrva, msi, msi-RB, mtd, mtgo, mthl3, mtsh, mtTFB1, mtTFB2, Mur2B, mura, mura-RC, mus312, Myc, myo, Myo31DF, MYPT-75D, NaCP60E, Nagk, Nap1, ND-51, ND-B22,
ND-B8, Neb-cGP, nej, Nf-YB, NK7.1, noc, nod, Nop17l, Not1, Not1-RE, Npc2b, nrv1, Nt5c, NTPase, nub, nuf, nuf-RB, Nuf2, Nufip, Nufip-RA, Ocrl, Or9a, Orp8, ovo, p190,
Pak, pan, PAN3, papi, park, Patsas, Pax, Pax-RF, PCB, pcs, Pdk1, pdm3, Pdp1, peb, Pef, PEK, pes, Pex5, Pgant9, Pgi, ph-p, phtf, pico, pkaap, PlexB,
Plp, pnr, pnt, Polr1D, Poxm, ppk29, prage, pre-mod(mdg4)-AA, pre-mod(mdg4)-N, pre-mod(mdg4)-O, prod, Prosap, Prx6c, ps, ps-RK, psq, ptc, Pten, pum, puml, Pvr, Pvr-RA, Pvr-RF, Pyroxd1, Rab27,
Rab5, Rac2, Raf, Rala, raskol, rasp, Rcd2, rdx, ReepB, Rel, retn, Rgl, Rh5, rho, rho-7, rictor, Rm62, RnpS1, ro, RpL15-RB, RpL41, Rpp20, RpS10b, RpS15Ab, RpS2,
Rpt6, Rrp1, Rrp5, Rtnl1, Rtnl1-RD, Rubicon, rux, SAK, salm, Samuel, sav, sax, sax-RA, sax-RB, Sbds, ScpX, Scr, Scsalpha2, sea, Sec31, Sec61beta, Secp43, Sema1b, Sep4-RG, Septin4,
sesB, Sesn, Sf3b3, Sfmbt, sgg, Shc, shn, shn-RC, Sin3A, Sirup, sky, SLC5A11, slim, sm, sna, Snapin, Socs36E, solo, sowah, Sox102F, SoxN, Spc105R, Spc105R-RA, SpdS, spi,
spidey, Spn77Bb, Spps, spri, Spt20, srp, ssx, strat, Stt3A, sty, Su(dx), Su(var)2-HP2, Su(z)2, subdued, svr, Syp, Syx13, Syx16, T48, tacc, tacc-RA, tacc-RE, TAF1B, tai, tai-RA,
Tailor, Taldo, tant, tara, Targ3, Tektin-C, Tep2, TfIIS, THADA, Thor, ThrRS, ths, ths-RA, tinc, Tip60, Tlk, tlk-RC, tna, tna-RB, Tnpo-SR, Top1, Top3beta, tos, tou, TP53INP,
Tpi, tra2, Traf4, Trf4-1, trh, trio, trio-RA, trio-RE, Trl, trol, trsn, Trxr1, Tsc1, tsh, Tsp42Ee, Tsp47F, Ttd14, ttk, TTLL12, tud, tyf, Ublcp1, Ubr1, Ugt302C1, Ugt49B1,
Ugt49C1, Ulp1, Unc-115a, unc-4, unc-5, Upf1, UQCR-11, UQCR-Q, Usp30, Usp7, vari, vari-RB, vas, Vha16-5, Vha68-2, vig, Vinc, vri, Vsx1, Vsx2, w, wapl, wdn, wech, wg,
wuho, wun, Xe7, xmas, yin, zfh2, Zip99C, ZnT63C, Zw

Transcription factor: abd-A (abdominal A)
